Organism: Homo sapiens
Source: DisGeNET, curated associations
Class: Neoplastic Process

Associated genes (9):
- SMARCA4 (SWI/SNF related BAF chromatin remodeling complex subunit ATPase 4): score 0.40; CTD; 4 papers
- TP53 (tumor protein p53): score 0.40; CTD; 1 papers
- CYP2A6 (cytochrome P450 family 2 subfamily A member 6): score 0.31; CTD; 1 papers
- RB1 (RB transcriptional corepressor 1): score 0.31; CTD; 0 papers
- PYCARD (PYD and CARD domain containing): score 0.31; CTD; 1 papers
- BIRC5 (baculoviral IAP repeat containing 5): score 0.30; CTD; 1 papers
- MTOR (mechanistic target of rapamycin kinase): score 0.30; CTD; 1 papers
- NPPA (natriuretic peptide A): score 0.30; CTD; 1 papers
- UGT1A1 (UDP glucuronosyltransferase family 1 member A1): score 0.30; CTD; 1 papers

Disease: Carcinoma, Small Cell
UMLS: C0262584
